microRNA set: GO0010951 negative regulation of endopeptidase activity
Species: Mus musculus
Database: miEAA, miRWalk GO mature

microRNAs (14):
mmu-miR-17-5p, mmu-miR-362-5p, mmu-miR-223-3p, mmu-miR-340-5p, mmu-miR-149-5p, mmu-miR-297a-5p, mmu-miR-466h-5p, mmu-miR-9-5p, mmu-miR-21a-5p, mmu-miR-26a-5p, mmu-miR-541-5p, mmu-miR-24-3p, mmu-miR-124-3p, mmu-miR-425-5p
